# LANCL1

Organism: Homo sapiens
Source: miEAA, miRTarBase mature

microRNAs (16):
hsa-miR-1287-3p, hsa-miR-15a-5p, hsa-miR-15b-5p, hsa-miR-16-5p, hsa-miR-195-5p, hsa-miR-218-5p, hsa-miR-3168, hsa-miR-424-5p, hsa-miR-4524a-5p, hsa-miR-4524b-5p, hsa-miR-4666a-5p, hsa-miR-497-5p, hsa-miR-503-5p, hsa-miR-646, hsa-miR-6838-5p, hsa-miR-7-5p
